# cerebellar ataxia, impaired intellectual development, and dysequilibrium syndrome

Organism: Caenorhabditis elegans
Source: Alliance of Genome Resources disease annotations
Evidence codes: IEA electronic annotation

A syndrome characterized by congenital onset of nonprogressive cerebellar ataxia, disturbed equilibrium, and mental retardation, associated with cerebellar hypoplasia.

Associated genes (8):
- ben-1 (Tubulin beta chain): implicated via orthology, IEA based on TUB2 (Sce)
- cah-5 (Putative carbonic anhydrase 5): implicated via orthology, IEA based on ca8 (Dre)
- cah-6 (Carbonic anhydrase): implicated via orthology, IEA based on ca8 (Dre)
- mec-7 (Tubulin beta-1 chain): implicated via orthology, IEA based on TUB2 (Sce)
- tat-1 (Phospholipid-transporting ATPase tat-1): implicated via orthology, IEA based on Atp8a2 (Mmu)
- tbb-1 (Tubulin beta chain): implicated via orthology, IEA based on TUB2 (Sce)
- tbb-2 (Tubulin beta-2 chain): implicated via orthology, IEA based on TUB2 (Sce)
- tbb-4 (Tubulin beta-4 chain): implicated via orthology, IEA based on TUB2 (Sce)

Further genes annotated to more specific terms (3):
- sorf-2 (Suppressor of organelle fusion 2)
- gldi-2 (EGF-like domain-containing protein)
- cah-3 (Putative carbonic anhydrase 3)

Identifier: DOID:0050997
Synonyms: autosomal recessive cerebellar ataxia with mental retardation; autosomal recessive cerebellar hypoplasia with cerebral gyral simplification; CAMRQ; CAMRQ syndrome; cerebellar ataxia and mental retardation with or without quadrupedal locomotion; cerebellar ataxia, mental retardation, and disequilibrium syndrome
Parent terms: is a autosomal recessive cerebellar ataxia; is a intellectual disability; is a syndrome
Child terms with annotated genes: cerebellar ataxia, impaired intellectual development, and dysequilibrium syndrome 1 (1); cerebellar ataxia, impaired intellectual development, and dysequilibrium syndrome 2 (1); autosomal recessive spinocerebellar ataxia 34 (3); cerebellar ataxia, impaired intellectual development, and dysequilibrium syndrome 4 (1)
